# glucuronosyl-N-acetylgalactosaminyl-proteoglycan 4-beta-N-acetylgalactosaminyltransferase activity

Organism: Danio rerio
Source: Gene Ontology annotations
Aspect: molecular function
Evidence codes: IBA biological aspect of ancestor

Catalysis of the reaction: D-glucuronyl-N-acetyl-1,3-beta-D-galactosaminylproteoglycan + UDP-N-acetylgalactosamine = N-acetyl-D-galactosaminyl-1,4-beta-D-glucuronyl-N-acetyl-1,3-beta-D-galactosaminylproteoglycan + UDP.

Genes annotated directly (2):
- csgalnact1a (chondroitin sulfate N-acetylgalactosaminyltransferase 1a): enables, IBA
- csgalnact2 (chondroitin sulfate N-acetylgalactosaminyltransferase 2): enables, IBA

Shown not to apply (3):
- chpfb (chondroitin polymerizing factor b): enables, IBA
- chpfa (chondroitin polymerizing factor a): enables, IBA
- chpf2 (chondroitin polymerizing factor 2): enables, IBA

Identifier: GO:0047238
Synonyms: glucuronyl-N-acetylgalactosaminylproteoglycan 4-beta-N-acetylgalactosaminyltransferase activity; glucuronyl-N-acetylgalactosaminylproteoglycan beta-1,4-N-acetylgalactosaminyltransferase activity; N-acetylgalactosaminyltransferase II activity
Parent terms: is a acetylgalactosaminyltransferase activity
